GAD Gene-Disease Associations
Organism: Homo sapiens
Source: Harmonizome
Gene-disease associations curated from genetic association studies

NBN (cancer; breast cancer; disease cluster belonging to disease group cancer (Genetic Association Database))
HLA-C, HLA-DRB1 (arthritis, rheumatoid; rheumatoid arthritis; vasculitis; disease cluster belonging to disease group immune (Genetic Association Database))
TNFRSF1B (arthritis, rheumatoid; osteoarthritis, knee; disease cluster belonging to disease group immune (Genetic Association Database))
CTNNA2 (interleukin-10)
CYP17A1 (biliary duct stones; biliary tract cancer; gallbladder cancer; gallstones; disease cluster belonging to disease group cancer (Genetic Association Database))
AR (isolated penile hypospadias; disease cluster belonging to disease group developmental (Genetic Association Database))
JAK2 (primary myelofibrosis; thrombocythemia, essential; thrombosis; disease cluster belonging to disease group unknown (Genetic Association Database))
TNF (diabetes mellitus type ii; diabetes mellitus, type 2; glucose intolerance; overweight; disease cluster belonging to disease group metabolic (Genetic Association Database))
MLH1 (breast neoplasms; colorectal neoplasms; colorectal neoplasms, hereditary nonpolyposis; endometrial neoplasms;; disease cluster belonging to disease group cancer (Genetic Association Database))
MICA (cytomegalovirus infections; flaviviridae infections; hepatitis c; hiv infections; disease cluster belonging to disease group infection (Genetic Association Database))
ATR, CTNNB1, KRAS, PTEN (carcinoma, endometrioid; endometrial neoplasms; microsatellite instability; disease cluster belonging to disease group cancer (Genetic Association Database))
FCGR2A, FCGR3A (immunotherapy response; disease cluster belonging to disease group immune (Genetic Association Database))
IL1A (cerebral amyloid angiopathy-related hemorrhage.; disease cluster belonging to disease group cardiovascular (Genetic Association Database))
APOE (cerebral hemorrhage; cerebral hemorrhages; cerebral infarction; disease cluster belonging to disease group cardiovascular (Genetic Association Database))
MTHFR (hyperhomocysteinemia; hypertension; vascular diseases; disease cluster belonging to disease group cardiovascular (Genetic Association Database))
F12 (cardiovascular diseases; coronary disease; factor xii deficiency; hypercholesterolemia; hypertension; disease cluster belonging to disease group cardiovascular (Genetic Association Database))
BRAF, KRAS, TYMS (adenocarcinoma; colonic neoplasms; disease cluster belonging to disease group cancer (Genetic Association Database))
SERPINE1 (circadian variability in plasma pai-1; disease cluster belonging to disease group unknown (Genetic Association Database))
CYP2E1, GSTO1, GSTO2 (bladder neoplasm; kidney neoplasms; ureteral neoplasms; urinary bladder neoplasms; disease cluster belonging to disease group cancer (Genetic Association Database))
COMT (leiomyomatosis; uterine neoplasms; disease cluster belonging to disease group cancer (Genetic Association Database))
NOD2 (crohn disease; crohn's disease; hyperplasia; disease cluster belonging to disease group immune (Genetic Association Database))
EGFR (adenocarcinoma; carcinoma, squamous cell; cervical intraepithelial neoplasia; lung neoplasms; uterine cervical neoplasms; disease cluster belonging to disease group cancer (Genetic Association Database))
HLA-E, HLA-G (hiv; nasopharyngeal cancer; disease cluster belonging to disease group cancer (Genetic Association Database))
MSLN (mesothelin-related protein levels; disease cluster belonging to disease group other (Genetic Association Database))
CD36, HLA-A, HLA-B, HLA-DRB1 (variable age at onset disease; disease cluster belonging to disease group other (Genetic Association Database))
BRCA1, BRCA2 (prophylactic breast surgery; disease cluster belonging to disease group other (Genetic Association Database))
CYP3A4, CYP3A5 (cyp3a activity; disease cluster belonging to disease group metabolic (Genetic Association Database))
LIPC (increased concentration of hdl-c and decreased promoter activity; disease cluster belonging to disease group metabolic (Genetic Association Database))
HFE, HLA-A, HLA-B, HLA-DRB1, IFNG, TERC (aplastic anemia; An anemia that is characterized by a deficiency of red blood cells, white blood cells and platelets produced by bone marrow. (Human Disease Ontology, DOID_12449))
XRCC1 (dna damage; lung neoplasms; micronuclei, chromosome-defective; neoplasm of lung; disease cluster belonging to disease group cancer (Genetic Association Database))
